Organism: Xenopus tropicalis
Source: Gene Ontology annotations
Aspect: biological process
Evidence codes: ISS sequence or structural similarity

Genes annotated directly (1):
- slc39a14 (solute carrier family 39 (zinc transporter), member 14): acts upstream of or within, ISS

Further genes annotated to more specific terms (1):
tfr2

GO term: iron import into cell
The directed movement of iron ions from outside of a cell into the cytoplasmic compartment. This may occur via transport across the plasma membrane or via endocytosis.
Identifier: GO:0033212
Parent terms: is a iron ion transport; is a intracellular iron ion homeostasis; is a establishment of localization in cell
Child terms with annotated genes: endocytic iron import into cell (1)
